Organism: Macaca mulatta
Source: Gene Ontology annotations
Aspect: molecular function
Evidence codes: IEA electronic annotation

Genes annotated directly: enables, IEA (25):
- ARID5A (AT-rich interaction domain 5A)
- CALR (calreticulin)
- DDX5 (DEAD-box helicase 5)
- EP300 (E1A binding protein p300)
- FOXH1 (forkhead box H1)
- FOXP1 (forkhead box P1)
- KDM1A (lysine demethylase 1A)
- KDM3A (lysine demethylase 3A)
- KDM4C (lysine demethylase 4C)
- KDM5D (lysine demethylase 5D)
- NSD1
- PARK7 (Parkinsonism associated deglycase)
- PKN1 (protein kinase N1)
- PRKCB (protein kinase C beta)
- PRMT2 (protein arginine methyltransferase 2)
- RNF14 (ring finger protein 14)
- RNF6 (ring finger protein 6)
- SMARCA4 (SWI/SNF related, matrix associated, actin dependent regulator of chromatin, subfamily a, member 4)
- SNW1 (SNW domain containing 1)
- TCF21 (transcription factor 21)
- TGFB1I1 (transforming growth factor beta 1 induced transcript 1)
- TMF1 (TATA element modulatory factor 1)
- TRIM68 (tripartite motif containing 68)
- WIPI1 (WD repeat domain, phosphoinositide interacting 1)
- ZBTB7A (zinc finger and BTB domain containing 7A)

GO term: nuclear androgen receptor binding
Binding to a nuclear androgen receptor.
Identifier: GO:0050681
Synonyms: AR binding
Parent terms: is a nuclear receptor binding
